Organism: Rattus norvegicus
Source: Gene Ontology annotations
Aspect: biological process
Evidence codes: ISO sequence orthology

Genes annotated directly (1):
- Nr1h4 (nuclear receptor subfamily 1, group H, member 4): involved in, ISO

GO term: positive regulation of phosphatidic acid biosynthetic process
Any process that activates or increases the frequency, rate or extent of phosphatidic acid biosynthetic process.
Identifier: GO:1905695
Synonyms: positive regulation of phosphatidic acid anabolism; positive regulation of phosphatidic acid biosynthesis; positive regulation of phosphatidic acid formation; positive regulation of phosphatidic acid synthesis; up regulation of phosphatidic acid anabolism; up regulation of phosphatidic acid biosynthesis
Parent terms: is a positive regulation of phospholipid biosynthetic process; is a regulation of phosphatidic acid biosynthetic process
Regulates: positively regulates phosphatidic acid biosynthetic process
